iModulon: Leucine iModulon
Species: Bradyrhizobium diazoefficiens USDA 110
Database: iModulonDB, dataset modulome
Regulator: Leucine
Function: Leucine degradation
Category: Amino acid
Method: independent component analysis of an RNA expression compendium
Expression variance explained: 0.31%

Member genes:
- bll1419
- bsr3027
- blr8254
- bll7803
- bll0884
- blr4371
- bll0888
- bll0883
- blr6333
- bll1200
- bll0887
- blr6334
- bll0885
- blr8190
- bsl2015
- bll3150
- blr3168
- blr6332
- blr6331
- bsr8214
- bll3156
- bll3157
- blr3159
- blr3160
- bsr0022
- bll6314
- blr3166
- bll0889
- bll8294
- blr3167
